Disease: Kidney Neoplasm
Species: Homo sapiens
Database: DisGeNET, curated associations
UMLS: C0022665
Class: Neoplastic Process

Associated genes (40):
- VHL (von Hippel-Lindau tumor suppressor): score 0.90; CGI, CTD; 1 papers
- BAP1 (BRCA1 associated deubiquitinase 1): score 0.62; CGI, CTD; 1 papers
- FLCN (folliculin): score 0.50; CGI; 0 papers
- FH (fumarate hydratase): score 0.40; CGI; 0 papers
- TSC2 (TSC complex subunit 2): score 0.40; CTD; 3 papers
- BRAF (B-Raf proto-oncogene, serine/threonine kinase): score 0.34; CTD; 1 papers
- ABCB1 (ATP binding cassette subfamily B member 1): score 0.32; CTD; 1 papers
- HLTF (helicase like transcription factor): score 0.32; CTD; 1 papers
- BCOR (BCL6 corepressor): score 0.32; CTD; 1 papers
- EIF4EBP1 (eukaryotic translation initiation factor 4E binding protein 1): score 0.31; CTD; 1 papers
- IL2 (interleukin 2): score 0.31; CTD; 4 papers
- MAPK1 (mitogen-activated protein kinase 1): score 0.31; CTD; 1 papers
- PTGS2 (prostaglandin-endoperoxide synthase 2): score 0.31; CTD; 1 papers
- NDRG1 (N-myc downstream regulated 1): score 0.31; CTD; 1 papers
- ATP7B (ATPase copper transporting beta): score 0.30; CTD; 1 papers
- AXL (AXL receptor tyrosine kinase): score 0.30; CTD; 1 papers
- CCND1 (cyclin D1): score 0.30; CTD; 1 papers
- KYAT1 (kynurenine aminotransferase 1): score 0.30; CTD; 1 papers
- CDKN1B (cyclin dependent kinase inhibitor 1B): score 0.30; CTD; 1 papers
- CYP1A1 (cytochrome P450 family 1 subfamily A member 1): score 0.30; CTD; 1 papers
- GSTT1 (glutathione S-transferase theta 1): score 0.30; CTD; 1 papers
- TNFRSF9 (TNF receptor superfamily member 9): score 0.30; CTD; 1 papers
- NF2 (NF2, moesin-ezrin-radixin like (MERLIN) tumor suppressor): score 0.30; CGI; 0 papers
- MAPK3 (mitogen-activated protein kinase 3): score 0.30; CTD; 1 papers
- RAF1 (Raf-1 proto-oncogene, serine/threonine kinase): score 0.30; CTD; 1 papers
- RANBP1 (RAN binding protein 1): score 0.30; CTD; 1 papers
- SLC5A5 (solute carrier family 5 member 5): score 0.30; CTD; 1 papers
- SOD2 (superoxide dismutase 2): score 0.30; CTD; 1 papers
- AURKA (aurora kinase A): score 0.30; CTD; 1 papers
- TPH1 (tryptophan hydroxylase 1): score 0.30; CTD; 1 papers
- TPT1 (tumor protein, translationally-controlled 1): score 0.30; CTD; 1 papers
- TNFSF10 (TNF superfamily member 10): score 0.30; CTD; 1 papers
- IL32 (interleukin 32): score 0.30; CTD; 1 papers
- DNM3 (dynamin 3): score 0.30; CTD; 1 papers
- HPGDS (hematopoietic prostaglandin D synthase): score 0.30; CTD; 1 papers
- UBE2T (ubiquitin conjugating enzyme E2 T): score 0.30; CTD; 1 papers
- HAMP (hepcidin antimicrobial peptide): score 0.30; CTD; 1 papers
- FIGNL1 (fidgetin like 1): score 0.30; CTD; 1 papers
- RASSF5 (Ras association domain family member 5): score 0.30; CTD; 1 papers
- ESCO2 (establishment of sister chromatid cohesion N-acetyltransferase 2): score 0.30; CTD; 1 papers
